GO term: double-strand break repair via homologous recombination
Species: Drosophila melanogaster
Database: Gene Ontology annotations
Description: The error-free repair of a double-strand break in DNA in which the broken DNA molecule is repaired using homologous sequences. A strand in the broken DNA searches for a homologous region in an intact chromosome to serve as the template for DNA synthesis. The restoration of two intact DNA molecules results in the exchange, reciprocal or nonreciprocal, of genetic material between the intact DNA molecule and the broken DNA molecule.
Identifier: GO:0000724
Synonyms: HDR; homologous recombinational repair; homology-directed repair; HRR; Rad51-dependent recombinational repair; Rhp51-dependent recombinational repair
Parent terms: is a recombinational repair; is a double-strand break repair
Child terms with annotated genes: double-strand break repair via break-induced replication (13); DNA synthesis involved in double-strand break repair via homologous recombination (5); double-strand break repair via synthesis-dependent strand annealing (11); replication-born double-strand break repair via sister chromatid exchange (2)
Aspect: biological process
Evidence codes: IBA biological aspect of ancestor; IEA electronic annotation; IMP mutant phenotype; ISS sequence or structural similarity; NAS non-traceable author statement

Genes annotated directly (24):
- spn-A (spindle A): involved in, IEA
- Nse4 (Non-SMC element 4): involved in, NAS PMID:23555814
- CG44085 (uncharacterized protein): involved in, IEA
- Blm (Bloom syndrome helicase): involved in, IMP PMID:17075047; IBA; IEA
- CG14803 (uncharacterized protein): involved in, IEA; ISS; IBA
- Pif1 (Pif1 DNA helicase): involved in, IMP PMID:26446790
- CtIP (CTBP-interacting protein): involved in, IMP PMID:34573412
- PolD3 (DNA polymerase delta subunit 3): involved in, IMP PMID:26446790
- Xrcc2 (X-ray repair cross complementing 2): involved in, IEA; IBA
- MAGE (MAGE): involved in, NAS PMID:23555814
- CG42299 (uncharacterized protein): involved in, IEA; IBA
- Nse1 (Non-SMC element 1): involved in, NAS PMID:23555814; IBA
- qjt (quijote): involved in, NAS PMID:23555814; IEA; IBA
- Brca2 (BRCA2, DNA repair associated): involved in, IMP PMID:18266476; IMP PMID:19501158; IEA
- SMC6 (Structural maintenance of chromosomes 6): involved in, NAS PMID:23555814; IBA
- CG7457 (uncharacterized protein): involved in, ISS; IBA
- Sptz (Spastizin): involved in, IEA
- cerv (cervantes): involved in, NAS PMID:23555814; IEA; IBA
- Caf1-180 (Chromatin assembly factor 1, p180 subunit): involved in, IMP PMID:17916346
- Top3alpha (Topoisomerase 3alpha): involved in, IMP PMID:17075047
- CG42300 (uncharacterized protein): involved in, IEA; IBA
- okr (okra): involved in, IMP PMID:15105430
- Hus1-like (Hus1-like): involved in, IMP PMID:19501158; IBA
- SMC5 (Structural maintenance of chromosomes 5): involved in, NAS PMID:23555814; IBA

Genes annotated directly: involved in, IBA (25):
- CG11597 (uncharacterized protein)
- CG42391 (uncharacterized protein)
- CG5181 (uncharacterized protein)
- CG8679 (uncharacterized protein)
- CG9062 (uncharacterized protein)
- Exd2 (Exonuclease 3'-5' domain-containing 2)
- Gen (XPG-like endonuclease)
- hdm (hold'em)
- mei-9 (meiotic 9)
- mre11 (meiotic recombination 11)
- mus201 (mutagen-sensitive 201)
- Nbr (Nibbler)
- nbs (nbs)
- PolZ1 (DNA polymerase zeta subunit 1)
- Pp4-19C (Protein phosphatase 19C)
- Rad51D (Rad51 recombinase D)
- RecQ4 (RecQ4 helicase)
- RecQ5 (RecQ5 helicase)
- RPA1 (Replication protein A1)
- RPA2 (Replication protein A2)
- RPA3 (Replication protein A3)
- Sem1 (Suppressor of exocyst mutations 1)
- slx1 (nuclease slx1)
- Tip60 (Tat interactive protein 60kDa)
- WRNexo (WRN exonuclease)

Complexes and other annotated entities (2):
- SMC5-SMC6 SUMO ligase complex, cerv variant: involved in, NAS PMID:23555814
- SMC5-SMC6 SUMO ligase complex, qjt variant: involved in, NAS PMID:23555814

Further genes annotated to more specific terms (21):
Rev1, mei-41, Psf2, Sld5, Nipped-B, vtd, Cdc45, Mcm5, spn-D, Marcal1, Mcm3, spn-B, mus301, mei-W68, dpa, Mcm2, mus81, Fancm, Mcm7, mei-218, Mcm6
